Compounds and their targets, Probes & Drugs
Organism: Homo sapiens

Transcrocetinate: PTGS1 (biochemical pActivity 4.55)
AFLOQUALONE: PTGS1 (biochemical pActivity 4.55); PDE4D (biochemical pActivity 4.89)
PD179979: PTGS1 (biochemical pActivity 4.58); PTGS2 (biochemical pActivity 4.58); ALOX5 (biochemical pActivity 6.11)
PD182680: PTGS1 (biochemical pActivity 4.58); PTGS2 (biochemical pActivity 5.41)
TRIPTORELIN: PTGS1 (biochemical pActivity 4.59); GNRHR (agonist; biochemical pActivity 9.39; drug target)
BOERAVINONE B: PTGS1 (biochemical pActivity 4.6)
BOERAVINONE E: PTGS1 (biochemical pActivity 4.62); BACE1 (biochemical pActivity 5.25)
cefetamet pivoxil: PTGS1 (biochemical pActivity 4.63); FAP (cellular pActivity 7.03)
ENDRALAZINE: PTGS1 (biochemical pActivity 4.65)
(E)-Osmundacetone: PTGS1 (biochemical pActivity 4.65); IAPP (biochemical pActivity 5.43)
DEXPANTHENOL: PTGS1 (biochemical pActivity 4.69); KCNH2 (biochemical pActivity 4.82)
AVATROMBOPAG: PTGS1 (biochemical pActivity 4.7); KCNH2 (biochemical pActivity 4.91); MPL (agonist; drug target)
PD180435: PTGS1 (biochemical pActivity 4.74)
PD186860: PTGS1 (biochemical pActivity 4.74)
PD180621: PTGS1 (biochemical pActivity 4.75); PTGS2 (biochemical pActivity 4.75); ALOX5 (biochemical pActivity 6.01)
SC-558: PTGS1 (biochemical pActivity 4.75); PTGS2 (inhibitor; biochemical pActivity 7.66)
OCAROCOXIB: PTGS1 (biochemical pActivity 4.77); PTGS2 (biochemical pActivity 7.54)
PIROXICAM CINNAMATE: PTGS1 (biochemical pActivity 4.79); HTR1A (biochemical pActivity 4.87)
PD180077: PTGS1 (biochemical pActivity 4.82); PTGS2 (biochemical pActivity 4.72)
mecillinam: PTGS1 (biochemical pActivity 4.84); MRDA (inhibitor; drug target)
BUDDLEDIN A: PTGS1 (biochemical pActivity 4.85); ALOX5 (cellular pActivity 4.3)
DFU: PTGS1 (biochemical pActivity 4.85); PTGS2 (biochemical pActivity 6.52; cellular pActivity 7.4)
RILMAZAFONE: PTGS1 (biochemical pActivity 4.87)
LATANOPROSTENE BUNOD: PTGS1 (biochemical pActivity 4.87); PTGFR (agonist; biochemical pActivity 8.6; drug target)
Olivetol: PTGS1 (biochemical pActivity 4.87); PTGS2 (biochemical pActivity 4.76); CYP3A4 (biochemical pActivity 4.9)
MUZOLIMINE: PTGS1 (biochemical pActivity 4.88)
PD182370: PTGS1 (biochemical pActivity 4.89)
PD180472: PTGS1 (biochemical pActivity 4.89); PTGS2 (biochemical pActivity 4.89); ALOX5 (biochemical pActivity 6.57)
PD182053: PTGS1 (biochemical pActivity 4.92)
METAMPICILLIN: PTGS1 (biochemical pActivity 4.98)
felypressin: PTGS1 (biochemical pActivity 5.0)
PD217326: PTGS1 (biochemical pActivity 5.0)
PD177881: PTGS1 (biochemical pActivity 5.0); PTGS2 (biochemical pActivity 5.0)
EPIAFZELECHIN (2R,3R)(-): PTGS1 (biochemical pActivity 5.01); PTGS2 (biochemical pActivity 4.16); SYNJ2 (cellular pActivity 4.8)
NAPROXEN: PTGS1 (biochemical pActivity 5.03); AMPC (biochemical pActivity 4.8); PTGS2 (biochemical pActivity 6.55)
PD178944: PTGS1 (biochemical pActivity 5.03); PTGS2 (biochemical pActivity 6.52)
PD236293: PTGS1 (biochemical pActivity 5.04); PTGS2 (biochemical pActivity 5.47); ALOX5 (biochemical pActivity 5.32)
PD178940: PTGS1 (biochemical pActivity 5.04); PTGS2 (biochemical pActivity 6.77)
N-Octylmaleimide: PTGS1 (biochemical pActivity 5.05); PTGS2 (biochemical pActivity 5.05)
ROKITAMYCIN: PTGS1 (biochemical pActivity 5.06)
